protein-tetrapyrrole linkage
Arabidopsis thaliana, Gene Ontology annotations

The covalent linking of a tetrapyrrole to a protein.

Identifier: GO:0017006
Parent terms: is a protein maturation
Child terms with annotated genes: protein-heme linkage (1); protein-bilin linkage (1)
Aspect: biological process
Evidence codes: IEA electronic annotation

Genes annotated directly: involved in, IEA (5):
PHYE, PHYA, PHYD, PHYB, PHYC

Further genes annotated to more specific terms (1):
- G1 (transmembrane protein G1P-related 1)
